primary ciliary dyskinesia 40
Drosophila melanogaster, Alliance of Genome Resources disease annotations

A primary ciliary dyskinesia characterized by a subtle defect in the bend of the distal portion of the cilia, reduced ciliary clearance in-vitro, relatively mild respiratory phenotype and laterality defects in all reported patients that has material basis in homozygous or compound heterozygous mutation in the DNAH9 gene on chromosome 17p12.

Identifier: DOID:0111853
Synonyms: CILD40; DNAH9-RELATED CONDITION; DNAH9-RELATED DISORDERS; primary ciliary dyskinesia 40 with or without situs inversus
Parent terms: is a autosomal recessive disease; is a primary ciliary dyskinesia
Evidence codes: IEA electronic annotation

Associated genes (3):
- kl-5 (male fertility factor kl5): implicated via orthology, IEA based on DNAH9 (Hsa)
- Dhc93AB (Dynein heavy chain at 93AB): implicated via orthology, IEA based on DNAH9 (Hsa)
- CG3339 (uncharacterized protein): implicated via orthology, IEA based on DNAH9 (Hsa)
